# phospholipid scramblase activity

Organism: Aspergillus nidulans FGSC A4
Source: Gene Ontology annotations
Aspect: molecular function
Evidence codes: IBA biological aspect of ancestor; IEA electronic annotation

Catalysis of the movement of phospholipids from one membrane bilayer leaflet to the other, by an ATP-independent mechanism.

Genes annotated directly (4):
- ANIA_07165 (anoctamin family protein): enables, IBA
- ANIA_08257 (scramblase family protein): enables, IBA; IEA
- atg9: enables, IBA
- ANIA_02477 (anoctamin family protein): enables, IBA

Identifier: GO:0017128
Parent terms: is a intramembrane lipid carrier activity
